Organism: Homo sapiens
Source: Harmonizome dataset CTD Gene-Chemical Interactions
Set type: chemical
Association: gene-chemical associations by manual literature curation
Measurement: association by literature curation

Genes (22):
ABCG2, AR, CYP1A1, ESR2, GSTM1, GSTP1, PGR, SULT1A1, SULT1A2, SULT1A3, SULT1B1, SULT1E1, SULT2A1, UGT1A1, UGT1A10, UGT1A3, UGT1A4, UGT1A6, UGT1A7, UGT1A8, UGT1A9, UGT2A1

Gene list: 1-hydroxypyrene
A pyrene that has formula C16H10O. (Chemical Entities of Biological Interest Ontology, CHEBI_34093)
Link: http://ctdbase.org/detail.go?type=chem&acc=C033146
